GO term: negative regulation of endothelial cell proliferation
Species: Rattus norvegicus
Database: Gene Ontology annotations
Description: Any process that stops, prevents, or reduces the rate or extent of endothelial cell proliferation.
Identifier: GO:0001937
Synonyms: down regulation of endothelial cell proliferation; down-regulation of endothelial cell proliferation; downregulation of endothelial cell proliferation
Parent terms: is a regulation of endothelial cell proliferation; is a negative regulation of epithelial cell proliferation
Regulates: negatively regulates endothelial cell proliferation
Child terms with annotated genes: negative regulation of blood vessel endothelial cell proliferation involved in sprouting angiogenesis (23); negative regulation of vascular endothelial cell proliferation (30)
Aspect: biological process
Evidence codes: IBA biological aspect of ancestor; IEA electronic annotation; IMP mutant phenotype; ISO sequence orthology; ISS sequence or structural similarity

Genes annotated directly (16):
- Nf1 (neurofibromin 1): acts upstream of or within, ISO | involved in, ISO
- Mir205 (microRNA 205): acts upstream of, ISO
- Vash1 (vasohibin 1): acts upstream of or within, ISO | involved in, IEA; ISO
- Tgfbr1 (transforming growth factor, beta receptor 1): acts upstream of or within, ISO
- Gja1 (gap junction protein, alpha 1): involved in, IMP PMID:18172080
- Serpina3c (serine (or cysteine) proteinase inhibitor, clade A, member 3C): involved in, IMP PMID:12743698
- Cav1 (caveolin 1): acts upstream of or within, ISO | involved in, IMP PMID:16051704; IBA
- Prl (prolactin): acts upstream of, ISO
- Ptprm (protein tyrosine phosphatase, receptor type, M): involved in, ISS; IEA; ISO
- Ager (advanced glycosylation end product-specific receptor): involved in, IMP PMID:22301267
- Ghrl (ghrelin and obestatin prepropeptide): involved in, ISS; IEA; ISO
- Nr2f2 (nuclear receptor subfamily 2, group F, member 2): acts upstream of, ISO
- Tnmd (tenomodulin): acts upstream of or within, ISO | involved in, IBA
- Thbs1 (thrombospondin 1): acts upstream of or within, ISO | involved in, IBA; IEA; ISO
- Cav2 (caveolin 2): acts upstream of or within, ISO | involved in, IMP PMID:21807947; ISS; IBA
- Cnmd (chondromodulin): acts upstream of or within, ISO | involved in, IBA

Genes annotated directly: involved in, ISO (19):
- Acvrl1 (activin A receptor like type 1)
- Apoe (apolipoprotein E)
- Apoh (apolipoprotein H)
- Cxcr3 (C-X-C motif chemokine receptor 3)
- Eng (endoglin)
- Krit1 (KRIT1, ankyrin repeat containing)
- Mir146a (microRNA 146a)
- Mir16-2 (microRNA 16-2)
- Mir21 (microRNA 21)
- Mir22 (microRNA 22)
- Mir322 (microRNA 322)
- Mir322-2 (microRNA mir-322-2)
- Mir503 (microRNA 503)
- Mir503-2 (microRNA mir-503-2)
- Rgcc (regulator of cell cycle)
- Sparc (secreted protein acidic and cysteine rich)
- Stat1 (signal transducer and activator of transcription 1)
- Stat4 (signal transducer and activator of transcription 4)
- Tnf (tumor necrosis factor)

Genes annotated directly: involved in, IEA; ISO (4):
- Atp5f1a (ATP synthase F1 subunit alpha)
- Gdf2 (growth differentiation factor 2)
- Aimp1 (aminoacyl tRNA synthetase complex-interacting multifunctional protein 1)
- Atoh8 (atonal bHLH transcription factor 8)

Genes annotated directly: involved in, ISS; ISO (4):
Alox5 Atp5if1 Synj2bp Sulf1

Shown not to apply (2):
- Mir92a1 (microRNA 92a-1): involved in, ISO
- Mir92a2 (microRNA 92a-2): involved in, ISO

Further genes annotated to more specific terms (40):
- Mir26a1 (microRNA 26a-1)
- Mir193a (microRNA 193a)
- Mir133b (microRNA 133b)
- Mir487b (microRNA 487b)
- Mir132 (microRNA 132)
- Mir29b-3 (microRNA mir-29b-3)
- Mir152 (microRNA 152)
- Mir222 (microRNA 222)
- Mir410 (microRNA 410)
- Il12b (interleukin 12B)
- Pdcd10 (programmed cell death 10)
- Mir34a (microRNA 34a)
- Dlk1 (delta like non-canonical Notch ligand 1)
- Mir24-1 (microRNA 24-1)
- Mir30b (microRNA 30b)
- Mir126a (microRNA 126a)
- Mir494 (microRNA 494)
- Flt1 (Fms related receptor tyrosine kinase 1)
- Dll4 (delta like canonical Notch ligand 4)
- Mir361 (microRNA 361)
- Ngfr (nerve growth factor receptor)
- Mef2c (myocyte enhancer factor 2C)
- Col4a3 (collagen type IV alpha 3 chain)
- Mmrn2 (multimerin 2)
- Il12a (interleukin 12A)
- Pparg (peroxisome proliferator-activated receptor gamma)
- Mir29b1 (microRNA 29b-1)
- Mir129-1 (microRNA 129-1)
- Ccl2 (C-C motif chemokine ligand 2)
- Mir29b2 (microRNA 29b-2)
- Mir129-2 (microRNA 129-2)
- Mir497 (microRNA 497)
- Mir98 (microRNA 98)
- Mir30e (microRNA 30e)
- Mir342 (microRNA 342)
- Mir15b (microRNA 15b)
- Tsc2 (TSC complex subunit 2)
- Mir193 (microRNA 193)
- Mir24-2 (microRNA 24-2)
- Mir20b (microRNA 20b)
